Factor: CREB1 (cAMP responsive element binding protein 1) (part 3 of 10)
Species: Homo sapiens
Database: GTRD 20.06
Method: at least one ChIP-seq meta-cluster of the factor in the promoter, -1000 to +100 bp from the transcription start site

Bound genes, continued:
CPD, CPE, CPEB1, CPEB1-AS1, CPEB2, CPEB2-DT, CPEB3, CPEB4, CPED1, CPLANE1, CPLANE2, CPLX1, CPLX2, CPLX3, CPM, CPN2, CPNE1, CPNE2, CPNE3, CPNE4, CPNE5, CPNE6, CPNE7, CPNE8, CPOX,
CPPED1, CPQ, CPS1, CPSF1, CPSF2, CPSF3, CPSF4, CPSF4L, CPSF6, CPSF7, CPT1A, CPT1B, CPT1C, CPT2, CPTP, CPVL, CPXM1, CPXM2, CR1, CR1L, CR2, CR559946.1, CRABP1, CRABP2, CRACD,
CRACDL, CRACR2A, CRACR2B, CRADD, CRAMP1, CRAT, CRB2, CRB3, CRBN, CRCP, CREB1, CREB3, CREB3L1, CREB3L2, CREB3L3, CREB3L4, CREB5, CREBBP, CREBL2, CREBRF, CREBZF, CREG1, CREG2, CRELD1, CRELD2,
CREM, CRH, CRHR1, CRHR2, CRIM1, CRIM1-DT, CRIP1, CRIP2, CRIP3, CRIPT, CRIPTO, CRISP2, CRISP3, CRISPLD1, CRISPLD2, CRK, CRKL, CRLF1, CRLF2, CRLF3, CRLS1, CRNKL1, CROCC, CROCC2, CROCCP2,
CROCCP3, CROT, CRPPA, CRPPA-AS1, CRTAC1, CRTAM, CRTAP, CRTC1, CRTC2, CRTC3, CRTC3-AS1, CRY1, CRY2, CRYAB, CRYBA2, CRYBB1, CRYBB2P1, CRYBG1, CRYBG2, CRYBG3, CRYGC, CRYGD, CRYGEP, CRYGN, CRYGS,
CRYL1, CRYM, CRYZ, CRYZL1, CRYZL2P, CRYZL2P-SEC16B, CS, CSAD, CSAG1, CSAG4, CSDE1, CSE1L, CSE1L-DT, CSF1, CSF1R, CSF2RB, CSF2RBP1, CSF3, CSF3R, CSGALNACT1, CSGALNACT1-AS1, CSGALNACT2, CSGALNACT2-DT, CSH2, CSHL1,
CSK, CSKMT, CSMD1, CSMD2-AS1, CSMD3, CSN1S1, CSNK1A1, CSNK1D, CSNK1E, CSNK1G1, CSNK1G2, CSNK1G2-AS1, CSNK1G3, CSNK2A1, CSNK2A2, CSNK2B, CSPG4P13, CSPG5, CSPP1, CSRNP1, CSRNP2, CSRNP3, CSRP1, CSRP1-AS1, CSRP2,
CST13P, CST3, CST5, CST9, CST9L, CSTB, CSTF1, CSTF2, CSTF2T, CSTF3, CSTF3-DT, CSTPP1, CT62, CT66, CT69, CT70, CT75, CTAGE1, CTAGE13P, CTAGE7P, CTB-30L5.1, CTBP1, CTBP1-AS, CTBP1-DT, CTBP2,
CTBS, CTC1, CTCF, CTCFL, CTDNEP1, CTDP1, CTDP1-DT, CTDSP1, CTDSP2, CTDSPL, CTDSPL2, CTF1, CTH, CTHRC1, CTIF, CTNNA1, CTNNA1-AS1, CTNNA2, CTNNA3, CTNNAL1, CTNNB1, CTNNBIP1, CTNNBL1, CTNND1, CTNND2,
CTNS, CTPS1, CTPS2, CTR9, CTRB1, CTRB2, CTSA, CTSB, CTSC, CTSD, CTSF, CTSH, CTSL, CTSL3P, CTSV, CTSZ, CTTN, CTTNBP2, CTTNBP2NL, CTU1, CTU2, CTXN1, CTXN2, CU104787.1, CUBN,
CUEDC1, CUEDC2, CUL1, CUL2, CUL3, CUL4A, CUL4B, CUL5, CUL7, CUL9, CUTA, CUTALP, CUTC, CUX1, CUX2, CUZD1, CWC15, CWC22, CWC25, CWC27, CWF19L1, CWF19L2, CX3CL1, CXADR, CXCL1,
CXCL12, CXCL13, CXCL16, CXCL2, CXCL3, CXCL5, CXCL8, CXCR3, CXCR4, CXorf38, CXorf58, CXorf66, CXXC1, CXXC4, CXXC4-AS1, CXXC5, CXXC5-AS1, CYB561, CYB561A3, CYB561D1, CYB561D2, CYB5A, CYB5B, CYB5D1, CYB5D2,
CYB5R1, CYB5R2, CYB5R3, CYB5R4, CYB5R5, CYBA, CYBC1, CYBRD1, CYC1, CYCS, CYFIP1, CYFIP2, CYGB, CYLD, CYLD-AS1, CYMP-AS1, CYP11A1, CYP11B2, CYP17A1, CYP17A1-AS1, CYP19A1, CYP1A1, CYP1A2, CYP1B1, CYP1B1-AS1,
CYP20A1, CYP21A1P, CYP24A1, CYP26A1, CYP26B1, CYP27A1, CYP27B1, CYP27C1, CYP2A13, CYP2AB1P, CYP2C61P, CYP2D6, CYP2E1, CYP2F1, CYP2J2, CYP2R1, CYP2S1, CYP2T1P, CYP2U1, CYP2U1-AS1, CYP2W1, CYP39A1, CYP3A4, CYP3A43, CYP3A51P,
CYP3A7, CYP46A1, CYP4A11, CYP4A43P, CYP4B1, CYP4F11, CYP4F12, CYP4F2, CYP4F22, CYP4F3, CYP4F36P, CYP4F8, CYP4V2, CYP4Z2P, CYP51A1, CYP51A1-AS1, CYP7A1, CYP7B1, CYP8B1, CYREN, CYRIA, CYRIB, CYSLTR2, CYSRT1, CYSTM1,
CYTH1, CYTH2, CYTH3, CYTH4, CYTIP, CYTOR, CZIB, CZIB-DT, D2HGDH, DAAM1, DAAM2, DAB1, DAB2, DAB2IP, DACH1, DACH2, DACT1, DACT2, DACT3, DACT3-AS1, DAD1, DAG1, DAGLA, DAGLB, DALRD3,
DANCR, DAND5, DANT2, DAO, DAP, DAP-DT, DAP3, DAPK1, DAPK2, DAPK3, DAPP1, DARS1, DARS1-AS1, DARS2, DAW1, DAXX, DAZAP1, DAZAP2, DBF4, DBF4B, DBI, DBIL5P, DBIL5P2, DBN1, DBNDD1,
DBNDD2, DBNL, DBP, DBR1, DBT, DBX2, DCAF1, DCAF10, DCAF11, DCAF12, DCAF12L2, DCAF13, DCAF15, DCAF16, DCAF17, DCAF4, DCAF5, DCAF6, DCAF7, DCAF8, DCAF8-DT, DCAKD, DCBLD1, DCBLD2, DCC,
DCD, DCDC1, DCDC2, DCDC2B, DCHS2, DCK, DCLK1, DCLK2, DCLRE1A, DCLRE1B, DCLRE1C, DCN, DCP1A, DCP1B, DCP2, DCPH1, DCPS, DCST1, DCST2, DCTD, DCTN1, DCTN2, DCTN3, DCTN4, DCTN5,
DCTN6, DCTN6-DT, DCTPP1, DCUN1D1, DCUN1D2, DCUN1D3, DCUN1D4, DCUN1D5, DCXR, DCXR-DT, DDA1, DDAH1, DDAH2, DDB1, DDB2, DDC, DDC-AS1, DDHD1, DDHD1-DT, DDHD2, DDI2, DDIAS, DDIT3, DDIT4, DDIT4-AS1,
DDIT4L, DDN, DDN-AS1, DDO, DDOST, DDR1, DDR2, DDRGK1, DDX1, DDX10, DDX10P1, DDX11, DDX11-AS1, DDX11L10, DDX11L17, DDX11L2, DDX11L5, DDX17, DDX18, DDX19A, DDX19A-DT, DDX19B, DDX20, DDX21, DDX23,
DDX24, DDX25, DDX27, DDX31, DDX39A, DDX39B, DDX39B-AS1, DDX3X, DDX3Y, DDX4, DDX41, DDX42, DDX43, DDX46, DDX47, DDX49, DDX5, DDX50, DDX51, DDX52, DDX53, DDX54, DDX55, DDX56, DDX59,
DDX59-AS1, DDX6, DDX60, DDX60L, DEAF1, DECR1, DECR2, DEDD, DEDD2, DEF6, DEF8, DEFB1, DEFB113, DEFB121, DEFB132, DEGS1, DEGS2, DEK, DELE1, DEMA1, DENND10, DENND11, DENND1A, DENND1B, DENND1C,
DENND2A, DENND2B, DENND2C, DENND2D, DENND3, DENND3-AS1, DENND4A, DENND4B, DENND4C, DENND5A, DENND5B, DENND5B-AS1, DENND6A, DENND6A-DT, DENND6B, DENR, DEPDC1, DEPDC1-AS1, DEPDC1B, DEPDC4, DEPDC5, DEPDC7, DEPP1, DEPTOR, DERA,
DERL1, DERL2, DERL3, DESI1, DESI2, DET1, DEXI, DFFA, DFFB, DGAT1, DGAT2, DGAT2-DT, DGCR10, DGCR2, DGCR5, DGCR5-1, DGCR6L, DGCR8, DGKA, DGKD, DGKE, DGKG, DGKH, DGKI, DGKK,
DGKQ, DGKZ, DGLUCY, DGUOK, DGUOK-AS1, DHCR24, DHCR7, DHCR7-DT, DHDDS, DHDH, DHFR, DHFR2, DHH-AS1, DHODH, DHPS, DHRS1, DHRS11, DHRS12, DHRS13, DHRS2, DHRS3, DHRS4, DHRS4-AS1, DHRS4L1, DHRS4L2,
DHRS7, DHRS7B, DHRS9, DHTKD1, DHX15, DHX16, DHX29, DHX30, DHX32, DHX33, DHX34, DHX35, DHX36, DHX37, DHX38, DHX40, DHX40P1, DHX57, DHX58, DHX8, DHX9, DIABLO, DIAPH1, DIAPH1-AS1, DIAPH2,
DIAPH3, DICER1, DICER1-AS1, DIDO1, DIMT1, DIO1, DIO2, DIO2-AS1, DIP2A, DIP2A-IT1, DIP2B, DIP2C, DIP2C-AS1, DIPK1A, DIPK1B, DIPK2A, DIRAS2, DIRC3, DIS3, DIS3L, DIS3L-AS1, DIS3L2, DISC1, DISP1, DISP2,
DISP3, DIXDC1, DKC1, DKFZP434A062, DKK1, DKK2, DKK3, DKK4, DKKL1, DLAT, DLC1, DLD, DLEC1, DLEU1-AS1, DLEU2, DLG1, DLG1-AS1, DLG2, DLG3, DLG3-AS1, DLG4, DLG5, DLGAP1, DLGAP1-AS6, DLGAP2,
DLGAP4, DLGAP4-AS1, DLGAP5, DLK1, DLK2, DLL1, DLL3, DLL4, DLST, DLX1, DLX2, DLX2-DT, DLX3, DLX4, DLX5, DLX6, DMAC2, DMAC2L, DMAP1, DMBT1L1, DMC1, DMD, DMGDH, DMKN, DMPK,
DMRT1, DMRT2, DMRT3, DMRTA1, DMRTA2, DMRTC2, DMTF1, DMTF1-AS1, DMTN, DMWD, DMXL1, DMXL2, DNA2, DNAAF1, DNAAF10, DNAAF11, DNAAF19, DNAAF2, DNAAF3, DNAAF4, DNAAF4-CCPG1, DNAAF5, DNAAF6, DNAAF8, DNAAF9,
DNAH10, DNAH11, DNAH12, DNAH14, DNAH17, DNAH2, DNAH3, DNAH5, DNAH6, DNAH7, DNAH9, DNAI1, DNAI2, DNAI3, DNAI4, DNAI7, DNAJA1, DNAJA2, DNAJA2-DT, DNAJA3, DNAJA4, DNAJA4-DT, DNAJB1, DNAJB11, DNAJB12,
DNAJB13, DNAJB14, DNAJB2, DNAJB4, DNAJB5, DNAJB5-DT, DNAJB6, DNAJB8, DNAJB8-AS1, DNAJB9, DNAJC1, DNAJC10, DNAJC11, DNAJC12, DNAJC13, DNAJC14, DNAJC15, DNAJC16, DNAJC17, DNAJC18, DNAJC19, DNAJC2, DNAJC21, DNAJC22, DNAJC24,
DNAJC25, DNAJC25-GNG10, DNAJC27, DNAJC27-AS1, DNAJC28, DNAJC3, DNAJC3-DT, DNAJC30, DNAJC4, DNAJC5, DNAJC5B, DNAJC6, DNAJC7, DNAJC8, DNAJC9, DNAJC9-AS1, DNAL1, DNAL4, DNALI1, DNASE1, DNASE1L1, DNASE1L2, DNASE1L3, DNASE2, DNASE2B,
DNER, DNHD1, DNLZ, DNM1, DNM1L, DNM1P46, DNM2, DNM3, DNMBP, DNMT1, DNMT3A, DNMT3B, DNPEP, DNPEP-AS1, DNPH1, DNTTIP1, DNTTIP2, DOC2A, DOC2B, DOCK1, DOCK10, DOCK2, DOCK3, DOCK4, DOCK5,
DOCK6, DOCK7, DOCK7-DT, DOCK8, DOCK9, DOHH, DOK1, DOK2, DOK3, DOK4, DOK5, DOK6, DOK7, DOLK, DOLPP1, DONSON, DONSONP1, DOP1A, DOP1B, DORIP1, DOT1L, DPAGT1, DPCD, DPEP1, DPEP2,
DPEP2NB, DPEP3, DPF1, DPF2, DPF3, DPH1, DPH2, DPH3, DPH5, DPH5-DT, DPH6, DPH6-DT, DPH7, DPM1, DPM2, DPM3, DPP10, DPP10-AS1, DPP10-AS3, DPP3, DPP4, DPP7, DPP8, DPP9, DPPA4,
DPY19L1, DPY19L2, DPY19L2P1, DPY19L2P2, DPY19L2P3, DPY19L2P4, DPY19L3, DPY19L3-DT, DPY19L4, DPY19L4P1, DPY30, DPYD, DPYS, DPYSL2, DPYSL3, DPYSL4, DPYSL5, DQX1, DR1, DRAM1, DRAM2, DRAP1, DRC10, DRC12, DRC2,
DRC3, DRC4, DRC5, DRC7, DRC8, DRC9, DRD1, DRD2, DRD3, DRD4, DRG1, DRG2, DRGX, DROSHA, DSC2, DSCAM, DSCAM-AS1, DSCAML1, DSCC1, DSCR4, DSCR8, DSCR9, DSE, DSEL-AS1, DSG1-AS1,
DSG2, DSG3, DSG4, DSN1, DSP, DSP-AS1, DST, DSTN, DSTNP2, DSTYK, DTD1, DTD2, DTHD1, DTL, DTNA, DTNB, DTNBP1, DTWD1, DTWD2, DTX1, DTX2, DTX3, DTX3L, DTX4, DTYMK,
DUBR, DUOXA1, DUS1L, DUS2, DUS3L, DUS4L, DUSP1, DUSP10, DUSP11, DUSP12, DUSP13B, DUSP14, DUSP15, DUSP16, DUSP18, DUSP19, DUSP2, DUSP22, DUSP23, DUSP26, DUSP28, DUSP3, DUSP4, DUSP5, DUSP6,
DUSP7, DUSP8, DUSP9, DUT, DUT-AS1, DUTP6, DUTP7, DUX4L18, DUX4L37, DUX4L47, DVL1, DVL2, DVL3, DXO, DYDC1, DYM, DYNC1H1, DYNC1I1, DYNC1I2, DYNC1LI1, DYNC1LI2, DYNC1LI2-DT, DYNC2H1, DYNC2I1, DYNC2I2,
DYNC2LI1, DYNLL1, DYNLL2, DYNLL2-DT, DYNLRB1, DYNLRB2, DYNLT1, DYNLT2, DYNLT2B, DYNLT3, DYNLT4, DYRK1A, DYRK1B, DYRK2, DYRK3, DYRK3-AS1, DYRK4, DYSF, DZANK1, DZIP1, DZIP1L, DZIP3, E2F1, E2F2, E2F3,
E2F4, E2F5, E2F6, E2F7, E2F8, E4F1, EAF1, EAF2, EAPP, EARS2, EBAG9, EBAG9P1, EBF1, EBF2, EBF3, EBF4, EBI3, EBLN3P, EBNA1BP2, EBP, EBPL, ECD, ECE1, ECE2, ECEL1P2,
ECH1, ECHDC1, ECHDC2, ECHDC3, ECHS1, ECI1, ECI2, ECI2-DT, ECPAS, ECRG4, ECSIT, ECT2, EDA, EDA2R, EDAR, EDARADD, EDC3, EDC4, EDDM13, EDEM1, EDEM2, EDEM3, EDF1, EDN1, EDN2,
EDNRA, EDRF1, EDRF1-AS1, EDRF1-DT, EEA1, EED, EEF1A1, EEF1A1P23, EEF1A1P25, EEF1A1P36, EEF1A1P45, EEF1A1P8, EEF1A2, EEF1AKMT1, EEF1AKMT2, EEF1AKMT3, EEF1B2, EEF1B2P2, EEF1D, EEF1DP1, EEF1DP7, EEF1E1, EEF1G, EEF2, EEF2K,
EEF2KMT, EEFSEC, EEIG1, EEIG2, EEPD1, EFCAB10, EFCAB11, EFCAB12, EFCAB13, EFCAB14, EFCAB3, EFCAB5, EFCAB6, EFCAB6-DT, EFCAB7, EFCAB8, EFEMP1, EFEMP2, EFHB, EFHC1, EFHC2, EFHD1, EFHD2, EFL1, EFNA1,
EFNA3, EFNA4, EFNA4-EFNA3, EFNA5, EFNB1, EFNB2, EFNB3, EFR3A, EFR3B, EFTUD2, EGF, EGFL7, EGFL8, EGFLAM-AS1, EGFLAM-AS5, EGFR, EGFR-AS1, EGILA, EGLN1, EGLN2, EGLN3, EGOT, EGR1, EGR2, EGR3,
EGR4, EHBP1, EHBP1-AS1, EHBP1L1, EHD1, EHD2, EHD3, EHD4, EHF, EHHADH, EHMT1, EHMT2, EI24, EID1, EID2, EID2B, EID3, EIF1, EIF1AD, EIF1AX, EIF1AY, EIF1B, EIF2A, EIF2AK1, EIF2AK2,
EIF2AK3, EIF2AK3-DT, EIF2AK4, EIF2B1, EIF2B2, EIF2B3, EIF2B4, EIF2B5, EIF2D, EIF2S1, EIF2S2, EIF2S3, EIF2S3B, EIF2S3P1, EIF3A, EIF3B, EIF3D, EIF3E, EIF3F, EIF3G, EIF3H, EIF3I, EIF3J, EIF3J-DT, EIF3K,
EIF3L, EIF3LP3, EIF3M, EIF4A1, EIF4A2, EIF4A2P4, EIF4A3, EIF4B, EIF4BP3, EIF4E, EIF4E1B, EIF4E2, EIF4E3, EIF4EBP1, EIF4EBP2, EIF4EBP3, EIF4ENIF1, EIF4G1, EIF4G2, EIF4G3, EIF4H, EIF5, EIF5A, EIF5A2, EIF5B,
EIF6, EIPR1, ELAC1, ELAC2, ELANE, ELAPOR1, ELAPOR2, ELAVL1, ELAVL2, ELAVL3, ELAVL4, ELF1, ELF2, ELF3, ELF4, ELF5, ELFN1-AS1, ELFN2, ELK1, ELK3, ELK4, ELL, ELL2, ELL3, ELMO1,
ELMO1-AS1, ELMO2, ELMO3, ELMOD1, ELMOD2, ELMOD3, ELN, ELN-AS1, ELOA, ELOA-AS1, ELOA2, ELOA3D, ELOB, ELOC, ELOF1, ELOVL1, ELOVL2, ELOVL2-AS1, ELOVL3, ELOVL4, ELOVL5, ELOVL6, ELOVL7, ELP1, ELP2,
ELP3, ELP4, ELP5, ELP6, ELSPBP1, EMB, EMBP1, EMC1, EMC1-AS1, EMC10, EMC2, EMC3, EMC4, EMC6, EMC7, EMC8, EMC9, EMD, EME1, EME2, EMG1, EMG1-1, EMID1, EMILIN1, EMILIN2,
EML1, EML2, EML2-AS1, EML3, EML4, EML5, EML6, EMP1, EMP2, EMSY, EMSY-DT, EMX1, EMX2, EMX2OS, EN1, EN2, EN2-DT, ENAH, ENAM, ENC1, ENDOD1, ENDOG, ENDOU, ENDOV, ENG,
ENGASE, ENHO, ENKD1, ENKUR, ENO1, ENO1-AS1, ENO1P1, ENO2, ENO3, ENO4, ENOPH1, ENOSF1, ENOX1, ENOX2, ENPEP, ENPP1, ENPP2, ENPP3, ENPP4, ENPP5, ENPP7, ENPP7P14, ENPP7P7, ENSA, ENSG00000004866,
ENSG00000018607, ENSG00000063587, ENSG00000064489, ENSG00000069712, ENSG00000100101, ENSG00000103200, ENSG00000103472, ENSG00000105793, ENSG00000105889, ENSG00000106540, ENSG00000111671, ENSG00000111780, ENSG00000111850, ENSG00000112541, ENSG00000115239, ENSG00000116957, ENSG00000119812, ENSG00000120341, ENSG00000120709, ENSG00000121388, ENSG00000122872, ENSG00000124224, ENSG00000124593, ENSG00000125695, ENSG00000130703,
ENSG00000132204, ENSG00000132832, ENSG00000133961, ENSG00000137843, ENSG00000139323, ENSG00000140650, ENSG00000141858, ENSG00000141979, ENSG00000142539, ENSG00000144455, ENSG00000144785, ENSG00000145075, ENSG00000145391, ENSG00000145979, ENSG00000146147, ENSG00000146521, ENSG00000148362, ENSG00000149557, ENSG00000150526, ENSG00000151067, ENSG00000151327, ENSG00000152926, ENSG00000154874, ENSG00000155070, ENSG00000156273,
ENSG00000158169, ENSG00000158747, ENSG00000159216, ENSG00000159239, ENSG00000159247, ENSG00000159712, ENSG00000162685, ENSG00000162840, ENSG00000163156, ENSG00000163602, ENSG00000164053, ENSG00000164393, ENSG00000164616, ENSG00000165121, ENSG00000166104, ENSG00000166272, ENSG00000166848, ENSG00000166984, ENSG00000167774, ENSG00000167807, ENSG00000168129, ENSG00000168746, ENSG00000168852, ENSG00000169084, ENSG00000169093,
ENSG00000170919, ENSG00000171570, ENSG00000171714, ENSG00000172014, ENSG00000173366, ENSG00000174403, ENSG00000174840, ENSG00000174930, ENSG00000175170, ENSG00000176124, ENSG00000176222, ENSG00000176654, ENSG00000176659, ENSG00000176700, ENSG00000176882, ENSG00000176912, ENSG00000176933, ENSG00000177173, ENSG00000177337, ENSG00000177418, ENSG00000177738, ENSG00000177770, ENSG00000177822, ENSG00000177855, ENSG00000178636,
ENSG00000178734, ENSG00000178882, ENSG00000179038, ENSG00000179082, ENSG00000179101, ENSG00000179277, ENSG00000179342, ENSG00000179362, ENSG00000180071, ENSG00000180385, ENSG00000181135, ENSG00000181222, ENSG00000181511, ENSG00000181741, ENSG00000182057, ENSG00000182109, ENSG00000182257, ENSG00000182621, ENSG00000182912, ENSG00000183308, ENSG00000183586, ENSG00000183674, ENSG00000184012, ENSG00000184188, ENSG00000184220,
ENSG00000184414, ENSG00000185168, ENSG00000185607, ENSG00000185641, ENSG00000185960, ENSG00000186184, ENSG00000186301, ENSG00000186369, ENSG00000186448, ENSG00000186493, ENSG00000186676, ENSG00000186854, ENSG00000186940, ENSG00000187103, ENSG00000187534, ENSG00000187695, ENSG00000187812, ENSG00000187988, ENSG00000188002, ENSG00000188086, ENSG00000188185, ENSG00000188223, ENSG00000188280, ENSG00000188365, ENSG00000188459,
ENSG00000189348, ENSG00000196096, ENSG00000196295, ENSG00000196301, ENSG00000196605, ENSG00000196741, ENSG00000196826, ENSG00000196951, ENSG00000197099, ENSG00000197182, ENSG00000197536, ENSG00000197670, ENSG00000197912, ENSG00000197943, ENSG00000198106, ENSG00000198211, ENSG00000198277, ENSG00000198788, ENSG00000198948, ENSG00000199480, ENSG00000199815, ENSG00000200084, ENSG00000200708, ENSG00000201510, ENSG00000202099,
ENSG00000202260, ENSG00000202360, ENSG00000203321, ENSG00000203363, ENSG00000203397, ENSG00000203441, ENSG00000203497, ENSG00000203498, ENSG00000203546, ENSG00000203647, ENSG00000203706, ENSG00000203709, ENSG00000203761, ENSG00000203804, ENSG00000203825, ENSG00000204053, ENSG00000204055, ENSG00000204060, ENSG00000204121, ENSG00000204183, ENSG00000204188, ENSG00000204194, ENSG00000204685, ENSG00000204709, ENSG00000204860,
ENSG00000204872, ENSG00000205018, ENSG00000205361, ENSG00000205424, ENSG00000205449, ENSG00000205464, ENSG00000205488, ENSG00000205534, ENSG00000205622, ENSG00000205716, ENSG00000205794, ENSG00000205822, ENSG00000205971, ENSG00000205976, ENSG00000206120, ENSG00000206145, ENSG00000206417, ENSG00000206549, ENSG00000206828, ENSG00000211682, ENSG00000211808, ENSG00000212127, ENSG00000212952, ENSG00000212978, ENSG00000213003,
ENSG00000213018, ENSG00000213026, ENSG00000213108, ENSG00000213126, ENSG00000213148, ENSG00000213160, ENSG00000213204, ENSG00000213228, ENSG00000213234, ENSG00000213250, ENSG00000213260, ENSG00000213279, ENSG00000213297, ENSG00000213300, ENSG00000213355, ENSG00000213368, ENSG00000213430, ENSG00000213449, ENSG00000213453, ENSG00000213486, ENSG00000213509, ENSG00000213513, ENSG00000213560, ENSG00000213561, ENSG00000213612,
ENSG00000213644, ENSG00000213645, ENSG00000213724, ENSG00000213778, ENSG00000213783, ENSG00000213866, ENSG00000213875, ENSG00000213888, ENSG00000213904, ENSG00000213946, ENSG00000213985, ENSG00000213999, ENSG00000214003, ENSG00000214106, ENSG00000214189, ENSG00000214204, ENSG00000214264, ENSG00000214265, ENSG00000214289, ENSG00000214330, ENSG00000214347, ENSG00000214369, ENSG00000214433, ENSG00000214439, ENSG00000214460,
ENSG00000214525, ENSG00000214533, ENSG00000214546, ENSG00000214559, ENSG00000214581, ENSG00000214646, ENSG00000214657, ENSG00000214759, ENSG00000214772, ENSG00000214796, ENSG00000214826, ENSG00000214853, ENSG00000214857, ENSG00000214867, ENSG00000214888, ENSG00000214900, ENSG00000214999, ENSG00000215006, ENSG00000215007, ENSG00000215057, ENSG00000215067, ENSG00000215096, ENSG00000215105, ENSG00000215110, ENSG00000215146,
ENSG00000215154, ENSG00000215156, ENSG00000215158, ENSG00000215177, ENSG00000215198, ENSG00000215237, ENSG00000215367, ENSG00000215409, ENSG00000215440, ENSG00000215447, ENSG00000215448, ENSG00000215452, ENSG00000215464, ENSG00000215478, ENSG00000215483, ENSG00000215734, ENSG00000215790, ENSG00000215802, ENSG00000215838, ENSG00000215878, ENSG00000215881, ENSG00000216331, ENSG00000216425, ENSG00000216439, ENSG00000216519,
ENSG00000216523, ENSG00000216621, ENSG00000216775, ENSG00000217027, ENSG00000217078, ENSG00000217085, ENSG00000217094, ENSG00000217135, ENSG00000217178, ENSG00000217372, ENSG00000217495, ENSG00000217612, ENSG00000217643, ENSG00000217746, ENSG00000217801, ENSG00000217824, ENSG00000217825, ENSG00000217862, ENSG00000218018, ENSG00000218143, ENSG00000218175, ENSG00000218274, ENSG00000218363, ENSG00000218459, ENSG00000218586,
ENSG00000218617, ENSG00000218792, ENSG00000218902, ENSG00000218976, ENSG00000218996, ENSG00000219085, ENSG00000219159, ENSG00000219222, ENSG00000219273, ENSG00000219375, ENSG00000219391, ENSG00000219608, ENSG00000219700, ENSG00000219993, ENSG00000220076, ENSG00000220204, ENSG00000220240, ENSG00000220326, ENSG00000220347, ENSG00000220378, ENSG00000220412, ENSG00000220585, ENSG00000220804, ENSG00000221031, ENSG00000221042,
ENSG00000221571, ENSG00000221753, ENSG00000221990, ENSG00000222005, ENSG00000222496, ENSG00000223039, ENSG00000223349, ENSG00000223396, ENSG00000223398, ENSG00000223401, ENSG00000223433, ENSG00000223452, ENSG00000223458, ENSG00000223473, ENSG00000223475, ENSG00000223478, ENSG00000223479, ENSG00000223485, ENSG00000223503, ENSG00000223508, ENSG00000223509, ENSG00000223516, ENSG00000223546, ENSG00000223559, ENSG00000223562,
ENSG00000223605, ENSG00000223621, ENSG00000223631, ENSG00000223635, ENSG00000223653, ENSG00000223725, ENSG00000223734, ENSG00000223741, ENSG00000223745, ENSG00000223768, ENSG00000223791, ENSG00000223797, ENSG00000223799, ENSG00000223813, ENSG00000223884, ENSG00000223910, ENSG00000223935, ENSG00000223951, ENSG00000223982, ENSG00000223984, ENSG00000223993, ENSG00000224032, ENSG00000224040, ENSG00000224043, ENSG00000224063,
ENSG00000224078, ENSG00000224082, ENSG00000224086, ENSG00000224093, ENSG00000224110, ENSG00000224128, ENSG00000224157, ENSG00000224160, ENSG00000224161, ENSG00000224167, ENSG00000224260, ENSG00000224277, ENSG00000224302, ENSG00000224307, ENSG00000224311, ENSG00000224318, ENSG00000224321, ENSG00000224333, ENSG00000224358, ENSG00000224361, ENSG00000224366, ENSG00000224367, ENSG00000224407, ENSG00000224410, ENSG00000224411,
ENSG00000224412, ENSG00000224415, ENSG00000224418, ENSG00000224441, ENSG00000224458, ENSG00000224465, ENSG00000224467, ENSG00000224479, ENSG00000224493, ENSG00000224505, ENSG00000224550, ENSG00000224565, ENSG00000224579, ENSG00000224604, ENSG00000224614, ENSG00000224616, ENSG00000224620, ENSG00000224629, ENSG00000224647, ENSG00000224656, ENSG00000224669, ENSG00000224680, ENSG00000224711, ENSG00000224713, ENSG00000224719,
ENSG00000224727, ENSG00000224728, ENSG00000224758, ENSG00000224786, ENSG00000224808, ENSG00000224825, ENSG00000224834, ENSG00000224851, ENSG00000224864, ENSG00000224886, ENSG00000224896, ENSG00000224897, ENSG00000224911, ENSG00000224916, ENSG00000224988, ENSG00000225039, ENSG00000225046, ENSG00000225122, ENSG00000225138, ENSG00000225173, ENSG00000225205, ENSG00000225216, ENSG00000225234, ENSG00000225259, ENSG00000225264,
ENSG00000225292, ENSG00000225297, ENSG00000225302, ENSG00000225329, ENSG00000225336, ENSG00000225365, ENSG00000225387, ENSG00000225398, ENSG00000225401, ENSG00000225407, ENSG00000225415, ENSG00000225416, ENSG00000225421, ENSG00000225422, ENSG00000225442, ENSG00000225446, ENSG00000225506, ENSG00000225507, ENSG00000225510, ENSG00000225511, ENSG00000225513, ENSG00000225521, ENSG00000225522, ENSG00000225549, ENSG00000225603,
ENSG00000225640, ENSG00000225642, ENSG00000225650, ENSG00000225671, ENSG00000225675, ENSG00000225689, ENSG00000225711, ENSG00000225719, ENSG00000225727, ENSG00000225728, ENSG00000225730, ENSG00000225741, ENSG00000225742, ENSG00000225745, ENSG00000225746, ENSG00000225760, ENSG00000225770, ENSG00000225774, ENSG00000225779, ENSG00000225806, ENSG00000225807, ENSG00000225808, ENSG00000225813, ENSG00000225850, ENSG00000225857,
ENSG00000225864, ENSG00000225880, ENSG00000225885, ENSG00000225914, ENSG00000225920, ENSG00000225931, ENSG00000225938, ENSG00000225964, ENSG00000225969, ENSG00000225975, ENSG00000225978, ENSG00000225979, ENSG00000225981, ENSG00000226041, ENSG00000226048, ENSG00000226057, ENSG00000226074, ENSG00000226085, ENSG00000226158, ENSG00000226191, ENSG00000226200, ENSG00000226205, ENSG00000226212, ENSG00000226220, ENSG00000226226,
ENSG00000226239, ENSG00000226242, ENSG00000226243, ENSG00000226314, ENSG00000226330, ENSG00000226338, ENSG00000226355, ENSG00000226386, ENSG00000226400, ENSG00000226419, ENSG00000226435, ENSG00000226441, ENSG00000226445, ENSG00000226465, ENSG00000226472, ENSG00000226510, ENSG00000226520, ENSG00000226537, ENSG00000226553, ENSG00000226554, ENSG00000226564, ENSG00000226580, ENSG00000226608, ENSG00000226644, ENSG00000226652,
ENSG00000226659, ENSG00000226668, ENSG00000226702, ENSG00000226723, ENSG00000226747, ENSG00000226756, ENSG00000226803, ENSG00000226819, ENSG00000226822, ENSG00000226840, ENSG00000226853, ENSG00000226856, ENSG00000226859, ENSG00000226863, ENSG00000226864, ENSG00000226875, ENSG00000226881, ENSG00000226900, ENSG00000226912, ENSG00000226933, ENSG00000226942, ENSG00000226944, ENSG00000226945, ENSG00000226954, ENSG00000226964,
ENSG00000226965, ENSG00000226968, ENSG00000226971, ENSG00000226981, ENSG00000226989, ENSG00000227014, ENSG00000227028, ENSG00000227034, ENSG00000227036, ENSG00000227038, ENSG00000227110, ENSG00000227138, ENSG00000227141, ENSG00000227160, ENSG00000227175, ENSG00000227179, ENSG00000227180, ENSG00000227195, ENSG00000227198, ENSG00000227203, ENSG00000227236, ENSG00000227241, ENSG00000227245, ENSG00000227262, ENSG00000227295,
ENSG00000227313, ENSG00000227370, ENSG00000227379, ENSG00000227383, ENSG00000227397, ENSG00000227398, ENSG00000227438, ENSG00000227454, ENSG00000227468, ENSG00000227482, ENSG00000227486, ENSG00000227487, ENSG00000227492, ENSG00000227508, ENSG00000227509, ENSG00000227540, ENSG00000227543, ENSG00000227573, ENSG00000227589, ENSG00000227634, ENSG00000227666, ENSG00000227671, ENSG00000227702, ENSG00000227706, ENSG00000227710,
ENSG00000227713, ENSG00000227722, ENSG00000227742, ENSG00000227755, ENSG00000227775, ENSG00000227790, ENSG00000227799, ENSG00000227803, ENSG00000227813, ENSG00000227834, ENSG00000227864, ENSG00000227882, ENSG00000227907, ENSG00000227910, ENSG00000227925, ENSG00000227946, ENSG00000227953, ENSG00000227959, ENSG00000227971, ENSG00000228002, ENSG00000228007, ENSG00000228015, ENSG00000228043, ENSG00000228044, ENSG00000228065,
ENSG00000228098, ENSG00000228111, ENSG00000228144, ENSG00000228146, ENSG00000228169, ENSG00000228175, ENSG00000228181, ENSG00000228201, ENSG00000228225, ENSG00000228232, ENSG00000228236, ENSG00000228242, ENSG00000228265, ENSG00000228274, ENSG00000228283, ENSG00000228288, ENSG00000228293, ENSG00000228312, ENSG00000228322, ENSG00000228323, ENSG00000228327, ENSG00000228340, ENSG00000228350, ENSG00000228393, ENSG00000228404,
ENSG00000228407, ENSG00000228430, ENSG00000228432, ENSG00000228450, ENSG00000228460, ENSG00000228481, ENSG00000228485, ENSG00000228506, ENSG00000228512, ENSG00000228551, ENSG00000228572, ENSG00000228589, ENSG00000228590, ENSG00000228616, ENSG00000228624, ENSG00000228639, ENSG00000228667, ENSG00000228683, ENSG00000228702, ENSG00000228703, ENSG00000228709, ENSG00000228737, ENSG00000228750, ENSG00000228782, ENSG00000228791,
ENSG00000228801, ENSG00000228816, ENSG00000228823, ENSG00000228829, ENSG00000228835, ENSG00000228839, ENSG00000228903, ENSG00000228917, ENSG00000228918, ENSG00000228933, ENSG00000228953, ENSG00000228956, ENSG00000228962, ENSG00000229015, ENSG00000229016, ENSG00000229052, ENSG00000229068, ENSG00000229088, ENSG00000229093, ENSG00000229097, ENSG00000229112, ENSG00000229140, ENSG00000229143, ENSG00000229155, ENSG00000229161,
ENSG00000229167, ENSG00000229204, ENSG00000229220, ENSG00000229228, ENSG00000229259, ENSG00000229273, ENSG00000229276, ENSG00000229291, ENSG00000229299, ENSG00000229303, ENSG00000229325, ENSG00000229334, ENSG00000229345, ENSG00000229358, ENSG00000229365, ENSG00000229385, ENSG00000229388, ENSG00000229389, ENSG00000229399, ENSG00000229421, ENSG00000229447, ENSG00000229473, ENSG00000229498, ENSG00000229539, ENSG00000229546,
ENSG00000229550, ENSG00000229582, ENSG00000229590, ENSG00000229608, ENSG00000229609, ENSG00000229612, ENSG00000229652, ENSG00000229666, ENSG00000229671, ENSG00000229672, ENSG00000229694, ENSG00000229715, ENSG00000229758, ENSG00000229766, ENSG00000229858, ENSG00000229862, ENSG00000229900, ENSG00000229921, ENSG00000229922, ENSG00000229927, ENSG00000229931, ENSG00000229947, ENSG00000229970, ENSG00000229989, ENSG00000230021,
ENSG00000230022, ENSG00000230037, ENSG00000230061, ENSG00000230084, ENSG00000230091, ENSG00000230104, ENSG00000230121, ENSG00000230124, ENSG00000230154, ENSG00000230157, ENSG00000230183, ENSG00000230185, ENSG00000230201, ENSG00000230216, ENSG00000230244, ENSG00000230258, ENSG00000230310, ENSG00000230312, ENSG00000230337, ENSG00000230385, ENSG00000230400, ENSG00000230434, ENSG00000230438, ENSG00000230457, ENSG00000230477
